GO term: post-translational protein modification
Species: Sus scrofa
Database: Gene Ontology annotations
Description: The process of covalently altering one or more amino acids in a protein after the protein has been completely translated and released from the ribosome.
Identifier: GO:0043687
Synonyms: post-translational amino acid modification; post-translational modification; posttranslational amino acid modification; posttranslational modification; posttranslational protein modification; PTM
Parent terms: is a protein modification process
Child terms with annotated genes: protein poly-ADP-ribosylation (4); protein auto-ADP-ribosylation (10); protein modification by small protein conjugation or removal (555)
Aspect: biological process
Further genes annotated only to more specific terms: 561
Evidence codes: IBA biological aspect of ancestor; IEA electronic annotation; ISS sequence or structural similarity

Genes annotated directly (4):
- AURKB (aurora kinase B): involved in, ISS
- JAK2 (Janus kinase 2): involved in, ISS; IEA
- STT3A (STT3 oligosaccharyltransferase complex catalytic subunit A): involved in, IBA
- STT3B (STT3 oligosaccharyltransferase complex catalytic subunit B): involved in, IBA; IEA

Genes annotated directly: involved in, IEA (18):
- DCAF1 (DDB1 and CUL4 associated factor 1)
- SUMF1 (sulfatase modifying factor 1)
- USP34 (ubiquitin specific peptidase 34)
- RPS6KA5 (ribosomal protein S6 kinase A5)
- CDK2 (cyclin dependent kinase 2)
- MAP3K12 (mitogen-activated protein kinase kinase kinase 12)
- PDF (peptide deformylase, mitochondrial)
- HLCS (holocarboxylase synthetase)
- RHBDD1 (rhomboid domain containing 1)
- NAA50 (N-alpha-acetyltransferase 50, NatE catalytic subunit)
- TPST1 (tyrosylprotein sulfotransferase 1)
- PADI4 (peptidyl arginine deiminase 4)
- RPS6KA4 (ribosomal protein S6 kinase A4)
- SIRT2 (sirtuin 2)
- SIRT6 (sirtuin 6)
- ZDHHC9 (zinc finger DHHC-type palmitoyltransferase 9)
- ATG5 (autophagy related 5)
- BAZ1B (bromodomain adjacent to zinc finger domain 1B)
